Griffithsia sp. Q66D336: curated Gene Ontology annotations
Source: UniProt-GOA
Evidence codes: IDA direct assay; IPI physical interaction

D-glucose binding (molecular function, GO:0005536)
- P84801 (Griffithsin): enables, IDA PMID:15613479

D-mannose binding (molecular function, GO:0005537)
- P84801: enables, IDA PMID:15613479

N-acetylgalactosamine binding (molecular function, GO:0046871)
- P84801: enables, IDA PMID:15613479

carbohydrate binding (molecular function, GO:0030246)
- P84801: enables, IDA PMID:15613479

identical protein binding (molecular function, GO:0042802)
- P84801: enables, IPI with UniProtKB:P84801 PMID:16843894; enables, IPI with UniProtKB:P84801 PMID:19332801

protein binding (molecular function, GO:0005515)
- P84801: enables, IPI with UniProtKB:Q75760 PMID:23454641
